Compound: 5-Aminosalicylic acid
Species: Homo sapiens
Database: DSigDB
Evidence: text mining of abstracts

Genes named with it (8):
- CDH2 (cadherin 2): PMID 21315419, 23146664, 22198215, 24184502, 24184502
- IL10 (interleukin 10): PMID 22398096, 23092234, 23134327, 22150569, 20737210, 20195604
- IL6 (interleukin 6): PMID 24244828, 21354904, 24496680, 22997830, 21993246, 21461070
- MPO (myeloperoxidase): PMID 21723929, 24244828, 22412841, 24496680, 22386911, 24101941
- PPARG (peroxisome proliferator activated receptor gamma): PMID 20087330, 20304104, 20304104, 19932165, 19932165
- PSC (Cholangitis, primary sclerosing): PMID 24033551, 22541142, 23797639, 24707135, 21088413, 24623302
- TAOK1 (TAO kinase 1): PMID 22997830, 23734583, 20823682, 19932165, 22772914
- TNF (tumor necrosis factor): PMID 19891667, 25023187, 21988215, 20128011, 22690748, 22150569
